Gene set: SQUAMOUS CELL LUNG CARCINOMA
Species: Homo sapiens
Database: Enrichr library ClinVar 2025
Set type: genes associated with a disease
Resource: https://www.ncbi.nlm.nih.gov/clinvar/

Genes (12):
KIT, DDR2, PIK3CA, CDKN2A, NRAS, HRAS, STK11, ALK, MAP2K1, EGFR, PDGFRA, FGFR3
